Organism: Mus musculus
Source: Gene Ontology annotations
Aspect: biological process
Evidence codes: IBA biological aspect of ancestor; IC inferred by curator; IDA direct assay; IEA electronic annotation; IGI genetic interaction; IMP mutant phenotype; IPI physical interaction; ISA sequence alignment; ISO sequence orthology; ISS sequence or structural similarity; NAS non-traceable author statement; TAS traceable author statement

Genes annotated directly (70):
- Tnrc6c (trinucleotide repeat containing 6c): acts upstream of or within, IMP (occurs in lung) PMID:28811219
- Acvrl1 (activin A receptor, type II-like 1): acts upstream of or within, IDA PMID:14580334 | involved in, IBA; IEA; ISO
- Cytl1 (cytokine-like 1): acts upstream of or within, IMP PMID:27835665
- Adam9 (ADAM metallopeptidase domain 9): involved in, IMP PMID:11955914; IBA; ISO
- Il13ra2 (interleukin 13 receptor, alpha 2): acts upstream of or within, ISO
- Tgfbr2: acts upstream of or within, IMP PMID:21420963; ISO | involved in, ISO; IEA; ISS
- Creb1 (cAMP responsive element binding protein 1): involved in, ISO; IEA
- Smad5 (SMAD family member 5): acts upstream of or within, IDA PMID:11376112 | involved in, IBA
- Trp53 (transformation related protein 53): acts upstream of or within, IGI with Smad2 PMID:18212064; IGI with Smad4 PMID:18212064; IGI with Tgfb1 PMID:18212064
- Selenon (selenoprotein N): acts upstream of or within, IMP PMID:28106121
- Ltbp1: acts upstream of or within, TAS PMID:7730318
- Pml (promyelocytic leukemia): acts upstream of or within, IMP PMID:15356634
- Lrp1 (low density lipoprotein receptor-related protein 1): acts upstream of or within, IMP PMID:32181934
- Map3k1 (mitogen-activated protein kinase kinase kinase 1): acts upstream of or within, IMP PMID:12941696
- Tgfb2: acts upstream of or within, ISO | involved in, IDA PMID:12773577; ISS; IBA; IEA; 1 more
- Smad7 (SMAD family member 7): acts upstream of or within, IDA PMID:11557747 | involved in, IMP (has input Tgfb1) PMID:18593713; IEA; ISO
- Zfyve9 (zinc finger, FYVE domain containing 9): involved in, IBA; IEA; ISO
- Eng (endoglin): involved in, IC PMID:8194490; IEA; ISO
- Smad1 (SMAD family member 1): involved in, IBA; IEA; ISO
- Lgals9 (lectin, galactose binding, soluble 9): involved in, IMP PMID:25065622
- Fshb (follicle stimulating hormone beta): involved in, IEA
- Dusp22 (dual specificity phosphatase 22): acts upstream of or within, IMP (occurs in bone marrow cell) PMID:12138158 | involved in, IBA
- Foxh1 (forkhead box H1): involved in, IDA PMID:10349617; IDA PMID:15363409; IMP PMID:9858566; IBA
- Gcnt2 (glucosaminyl (N-acetyl) transferase 2): involved in, IMP (happens during epithelial to mesenchymal transition) PMID:21750175; IBA; ISO
- Skil (SKI-like proto-oncogene): acts upstream of or within, IGI with Tgfb1 PMID:18212064; IGI with Trp53 PMID:18212064
- Usp9x (ubiquitin specific peptidase 9, X chromosome): involved in, ISS; ISO
- Itgb6 (integrin beta 6): acts upstream of or within, IMP PMID:12634787; IGI with Itgb8 (part of cell migration; part of memory T cell differentiation) PMID:30952606
- Fut8 (fucosyltransferase 8): acts upstream of or within, IMP PMID:16236725
- Ltbp3: acts upstream of or within, IMP PMID:12379497; IPI with Tgfb1 PMID:7730318 | involved in, IBA; IEA; ISO
- Mir145b (microRNA 145b): acts upstream of or within, IGI with Mir143, Mir145a PMID:29925839
- Bambi (BMP and activin membrane-bound inhibitor): acts upstream of or within, ISA PMID:11165491 | involved in, IEA
- Spi1 (Spi-1 proto-oncogene): involved in, IMP (occurs in myeloid dendritic cell) PMID:31314592
- Itgb8 (integrin beta 8): acts upstream of or within, IGI with Itgb6 (part of cell migration; part of memory T cell differentiation) PMID:30952606
- Itgb5 (integrin beta 5): involved in, IMP (occurs in mammary gland epithelial cell) PMID:24036928; IBA; IEA; ISO
- Ero1a (endoplasmic reticulum oxidoreductase 1 alpha): acts upstream of or within, IMP PMID:28106121
- Ccn3 (cellular communication network factor 3): involved in, IDA PMID:20182440
- Mir143 (microRNA 143): acts upstream of or within, IGI with Mir145a, Mir145b PMID:29925839
- Smad2 (SMAD family member 2): acts upstream of or within, IDA PMID:11557747; IDA (occurs in myoblast) PMID:14749725; IGI with Smad4 PMID:18212064; IGI with Tgfb1 PMID:18212064; 1 more | involved in, NAS PMID:35359452; IBA; ISO; IEA
- Bmp2 (bone morphogenetic protein 2): acts upstream of or within, TAS PMID:8898212
- Il13 (interleukin 13): acts upstream of or within, ISO
- Tgfb3: acts upstream of or within, IMP PMID:32913205; ISO | involved in, IMP PMID:14691138; ISS; IBA; IEA; 1 more
- Pxn (paxillin): involved in, IDA PMID:24036928; IBA; ISO
- Bmpr1b (bone morphogenetic protein receptor, type 1B): acts upstream of or within, TAS PMID:10631181
- Ltbp4: acts upstream of or within, IMP PMID:12208849 | involved in, IEA
- Atf3 (activating transcription factor 3): acts upstream of or within, IDA PMID:17003472
- Gdnf (glial cell line derived neurotrophic factor): acts upstream of or within, TAS PMID:10331972
- Dcp1a (decapping mRNA 1A): acts upstream of or within, ISA PMID:11836524
- Cited2 (Cbp/p300-interacting transactivator, with Glu/Asp-rich carboxy-terminal domain, 2): acts upstream of or within, IDA PMID:16619037 | involved in, IBA
- Smad4 (SMAD family member 4): acts upstream of or within, IGI with Smad2 PMID:18212064; IGI with Tgfb1 PMID:18212064; IGI with Trp53 PMID:18212064 | involved in, IMP (occurs in hepatocyte) PMID:16330325; NAS PMID:35359452; IBA; IEA; 1 more
- Hipk2 (homeodomain interacting protein kinase 2): acts upstream of or within, IMP PMID:17159989
- Cdkn2b (cyclin dependent kinase inhibitor 2B): involved in, IEA
- Smad3 (SMAD family member 3): acts upstream of or within, IDA PMID:15239668; IMP PMID:15239668; IDA PMID:16619037; IDA PMID:21937600 | involved in, NAS PMID:35359452; TAS PMID:8774881; IBA; ISO; 1 more
- Ccl2 (C-C motif chemokine ligand 2): involved in, ISO; IEA
- Ndp (Norrie disease (pseudoglioma) (human)): acts upstream of or within, IDA PMID:29715368
- Zyx (zyxin): involved in, IMP (occurs in mammary gland epithelial cell) PMID:24036928; IBA; IEA; ISO
- Bmp8a (bone morphogenetic protein 8a): acts upstream of or within, TAS PMID:9463357 | involved in, IEA
- Tgfbr3: involved in, IDA PMID:11546783; IGI with Tgfb2 PMID:12773577; IDA (part of negative regulation of epithelial cell proliferation) PMID:17295310; IBA; 2 more
- Mir145a (microRNA 145a): acts upstream of or within, IGI with Mir143, Mir145b PMID:29925839
- Tab1 (TGF-beta activated kinase 1/MAP3K7 binding protein 1): acts upstream of or within, IMP PMID:12464436
- Map3k7 (mitogen-activated protein kinase kinase kinase 7): acts upstream of or within, IMP (occurs in fibroblast) PMID:16145668
- Mstn (myostatin): acts upstream of or within, IDA PMID:12595574 | involved in, IBA
- Arap1 (ArfGAP with RhoGAP domain, ankyrin repeat and PH domain 1): involved in, ISS
- Rgcc (regulator of cell cycle): involved in, IBA; IEA; ISO
- Tgfbr1: acts upstream of or within, IMP PMID:11285230; IDA PMID:14580334; IDA PMID:15820682; IMP PMID:17078885; 2 more | involved in, IGI with UniProtKB:P10600 (occurs in epicardium; happens during heart development) PMID:18718461; IBA; ISO; IEA; 1 more
- Wfikkn2 (WAP, follistatin/kazal, immunoglobulin, kunitz and netrin domain containing 2): acts upstream of or within, IDA PMID:12595574 | involved in, IBA
- Tgfb1: acts upstream of or within, IDA PMID:12208849; IDA PMID:23868260; ISO | involved in, IDA PMID:12773577; IMP (part of heart valve morphogenesis) PMID:8009224; IBA; IEA; 1 more
- Acvr1 (activin A receptor, type 1): acts upstream of or within, IDA PMID:11376112; TAS PMID:12054694 | involved in, IBA; ISO; IEA
- Bmp8b (bone morphogenetic protein 8b): acts upstream of or within, TAS PMID:8682296 | involved in, IEA
- Amhr2 (anti-Mullerian hormone type 2 receptor): acts upstream of or within, TAS PMID:8895659; ISO
- Nodal (nodal growth differentiation factor): acts upstream of or within, IMP (part of primitive streak formation) PMID:14511481

Genes annotated directly: involved in, IEA; ISO (12):
Sirt1, Src, Arrb2, Bmpr1a, Col1a2, Jun, Usp15, Col3a1, Cldn5, Cited1, Cdh5, Fos

Genes annotated directly: involved in, ISO (5):
- Ptprk (protein tyrosine phosphatase receptor type K)
- Dab2 (disabled 2, mitogen-responsive phosphoprotein)
- Parp1 (poly (ADP-ribose) polymerase family, member 1)
- Stat3 (signal transducer and activator of transcription 3)
- Ptk2 (PTK2 protein tyrosine kinase 2)

Genes annotated directly: involved in, ISS; IEA; ISO (7):
Appl2, Appl1, Nlk, Zmiz1, Hpgd, Fermt2, Lrrc32

Genes annotated directly: involved in, IBA (4):
- Smad9 (SMAD family member 9)
- Tgfbr3l
- Wfikkn1 (WAP, FS, Ig, KU, and NTR-containing protein 1)
- Gdf11 (growth differentiation factor 11)

Shown not to apply (1):
- Itgb1 (integrin beta 1 (fibronectin receptor beta)): involved in, IMP PMID:24036928

Complexes and other annotated entities (2):
- SMAD2-SMAD3-SMAD4 complex: involved in, NAS PMID:35359452
- TGF-beta-2-TGFR complex: involved in, ISS

Further genes annotated to more specific terms (2):
Acvr1c, Eid2

GO term: transforming growth factor beta receptor signaling pathway
The series of molecular signals initiated by an extracellular ligand binding to a transforming growth factor beta receptor on the surface of a target cell, and ending with the regulation of a downstream cellular process, e.g. transcription.
Identifier: GO:0007179
Synonyms: TGF-beta receptor signaling pathway; TGF-beta receptor signalling pathway; TGFbeta receptor signaling pathway; TGFbeta receptor signalling pathway; transforming growth factor beta receptor signalling pathway
Parent terms: is a transforming growth factor beta receptor superfamily signaling pathway; part of cellular response to transforming growth factor beta stimulus
Child terms with annotated genes: transforming growth factor beta receptor complex assembly (3)
